Organism: Homo sapiens
Source: Enrichr library Virus-Host PPI P-HIPSTer 2020
Set type: human proteins that interact, or are predicted to interact, with a virus or viral protein
Resource: http://phipster.org/

Genes (46):
FMNL1 TP53 BRCA1 PCLO CD8A STAT1 VARS1 FN1 EP300 BRD4 YWHAB ANTXRL SRPK2 STAT3 SRC YWHAZ ARRB2 TRIB3 TERF1 TRIM28 EZR DIAPH1 R3HDM1 YWHAG VCPIP1
ELAVL1 TERF2 BAG3 SFN LRRK2 EVL YWHAE ARHGEF4 WASF1 ESPN TRIM66 ATM BRDT APP HOXB2 GRB2 FASLG CTNNB1 YWHAH YWHAQ HSP90AA1

Gene list: Human papillomavirus type 156 early protein E2 (gene: E2)
